Organism: Canis lupus familiaris
Source: Gene Ontology annotations
Aspect: biological process
Evidence codes: IEA electronic annotation

Genes annotated directly (2):
- NOTCH2 (notch receptor 2): involved in, IEA
- HEYL (hes related family bHLH transcription factor with YRPW motif like): involved in, IEA

Further genes annotated to more specific terms (1):
AQP1

GO term: proximal tubule development
The process whose specific outcome is the progression of the proximal tubule over time, from its formation to the mature structure. In mammals, the proximal tubule is a nephron tubule that connects Bowman's capsule to the descending thin limb of the loop of Henle. It has a brush border epithelial morphology.
Identifier: GO:0072014
Parent terms: is a nephron tubule development
Child terms with annotated genes: proximal convoluted tubule development (1); proximal straight tubule development (1); metanephric proximal tubule development (1)
